Organism: Sus scrofa
Source: Gene Ontology annotations
Aspect: biological process
Evidence codes: IEA electronic annotation; ISS sequence or structural similarity

Genes annotated directly (2):
- SOX11 (SRY-box transcription factor 11): involved in, ISS; IEA
- PHACTR4 (phosphatase and actin regulator 4): involved in, IEA

GO term: closure of optic fissure
The closure of the temporary ventral gap in the optic cup that contributes to its shaping.
Identifier: GO:0061386
Parent terms: is a morphogenesis of an epithelial sheet; part of optic cup morphogenesis involved in camera-type eye development
